Organism: Homo sapiens
Source: miEAA, NPInter mature

microRNAs (9):
- hsa-miR-454-3p
- hsa-miR-301a-3p
- hsa-miR-34a-3p
- hsa-miR-382-5p
- hsa-miR-301b-3p
- hsa-miR-449b-3p
- hsa-miR-19b-1-5p
- hsa-miR-34c-5p
- hsa-miR-449a

microRNA set: NONHSAG054962
